nucleotide transmembrane transport
Candida parapsilosis CDC317, Gene Ontology annotations

The directed movement of nucleotide across a membrane.

Identifier: GO:1901679
Synonyms: nucleotide membrane transport
Parent terms: is a nucleotide transport; is a transmembrane transport
Child terms with annotated genes: mitochondrial ADP transmembrane transport (1); mitochondrial ATP transmembrane transport (1)
Aspect: biological process
Evidence codes: IEA electronic annotation

Genes annotated directly (1):
- AAC1: acts upstream of or within, IEA
